Set: GOBP_DORSAL_VENTRAL_PATTERN_FORMATION
Species: Mus musculus
Database: MSigDB 2026.2.Mm, GO biological process
Description: dorsal/ventral pattern formation
Exact source: GO:0009953

Members (98):
Acvr1, Acvrl1, Aida, Apc, Arl13b, Ascl1, Axin1, Axin2, Bmp1, Bmp4, Bmpr1a, Bmpr1b, Cer1, Chrd, Ctnnb1, Dbx1, Ddit3, Disp1, Dll4, Dmrt3, Dync2h1, Edn1, En1, Fbxl15, Fgf8,
Fkbp8, Foxa1, Foxa2, Foxg1, Foxn4, Fuz, Gas1, Gli1, Gli2, Gli3, Gpr161, Grem1, Grem2, Gsc, Gsx2, Hhip, Hoxa11, Hoxa2, Hoxb2, Hoxd11, Ift122, Ift172, Ift52, Ift88, Intu,
Kif3a, Lhx1, Lhx2, Lhx3, Lmx1b, Lrp4, Lrp6, Map3k4, Mapk8, Mdfi, Mnx1, Nbl1, Nkx2-1, Nkx2-2, Nog, Noto, Otx2, Ovol2, Pax6, Pax7, Prop1, Psen1, Psen2, Ptch1, Rab23,
Rnf220, Senp2, Sfrp1, Shh, Six3, Smad2, Smad6, Smo, Sostdc1, Sox1, Sp8, Sufu, Tbx20, Tctn1, Tgif1, Tll1, Tll2, Ttc21b, Tulp3, Vax2, Wnt3, Wnt3a, Wnt7a
